Organism: Homo sapiens
Source: Enrichr library DisGeNET
Set type: genes associated with a disease
Resource: https://www.disgenet.org

Genes (37):
- APOE (apolipoprotein E)
- APP (amyloid beta precursor protein)
- ARHGEF7 (Rho guanine nucleotide exchange factor 7)
- ASCC1 (activating signal cointegrator 1 complex subunit 1)
- BCHE (butyrylcholinesterase)
- CCK (cholecystokinin)
- CD40 (CD40 molecule)
- CHRNA7 (cholinergic receptor nicotinic alpha 7 subunit)
- CNR1 (cannabinoid receptor 1)
- CNTF (ciliary neurotrophic factor)
- DPYSL5 (dihydropyrimidinase like 5)
- DRD2 (dopamine receptor D2)
- DTNBP1 (dystrobrevin binding protein 1)
- FKBP5 (FKBP prolyl isomerase 5)
- GPD2 (glycerol-3-phosphate dehydrogenase 2)
- GRM2 (glutamate metabotropic receptor 2)
- HTR2A (5-hydroxytryptamine receptor 2A)
- MAGI2 (membrane associated guanylate kinase, WW and PDZ domain containing 2)
- MAPT (microtubule associated protein tau)
- MCIDAS (multiciliate differentiation and DNA synthesis associated cell cycle protein)
- MGAT1 (alpha-1,3-mannosyl-glycoprotein 2-beta-N-acetylglucosaminyltransferase)
- MIR9-1 (microRNA 9-1)
- NFKB1 (nuclear factor kappa B subunit 1)
- NGF (nerve growth factor)
- NMNAT1 (nicotinamide nucleotide adenylyltransferase 1)
- NOS1 (nitric oxide synthase 1)
- NR4A2 (nuclear receptor subfamily 4 group A member 2)
- P2RX7 (purinergic receptor P2X 7)
- PDE4A (phosphodiesterase 4A)
- PSEN1 (presenilin 1)
- RAI1 (retinoic acid induced 1)
- SELP (selectin P)
- SETD1A (SET domain containing 1A, histone lysine methyltransferase)
- SLC6A9 (solute carrier family 6 member 9)
- TAT (tyrosine aminotransferase)
- TPH2 (tryptophan hydroxylase 2)
- UBE4B (ubiquitination factor E4B)

Set: Neurobehavioral Manifestations
